# autosomal recessive osteopetrosis 6

Organism: Danio rerio
Source: Alliance of Genome Resources disease annotations
Evidence codes: IEA electronic annotation

An osteopetrosis characterized by autosomal recessive inheritance of that has material basis in mutation in the PLEKHM1 gene on chromosome 17q21.31.

Associated genes (1):
- plekhm1 (pleckstrin homology and RUN domain containing M1): implicated via orthology, IEA based on PLEKHM1 (Hsa), Plekhm1 (Mmu)

Identifier: DOID:0110945
Synonyms: OPTB6; Osteopetrosis, Autosomal Recessive, Intermediate Form
Parent terms: is a autosomal recessive disease; is a osteopetrosis
